Organism: Mus musculus
Source: Enrichr library TargetScan microRNA 2017
Set type: predicted targets of a microRNA
Resource: http://www.targetscan.org/

Genes (614):
Mon2, Rnase9, Ppfia3, Kif1a, Abtb3, Zfp664, Anxa6, Cntfr, Tmbim1, Agrn, Pla2g2f, Gpc1, B3glct, Slc24a2, Rab3a, Cog6, Lpin3, Hs6st3, Celf4, Atp1b2, Nek6, Clspn, Otud7a, Susd6, Pgap1,
Gpr107, Ophn1, Acads, Rap2c, Hk2, Cmtm6, Bag1, Il36rn, Pml, Bloc1s6, Tfec, Fto, Mpp2, Apold1, Ovol1, Cyld, Trak1, Igfbp4, Vps53, Phka1, Dhcr24, Adamts18, Cbfa2t3, Bnc1, Galnt10,
Rab35, Sh3bgrl, Rps6kc1, Pdxp, Pkd1, Cdk6, Mmp16, Mrm1, Cdc42se1, Prr14l, Leprot, Ccar2, Tiam1, Efnb3, Slc30a9, Psmg4, Sarm1, Npy5r, Cbx8, Mlec, Dnajc15, Cx3cr1, Plxna2, Mturn, Ankrd27,
Prrc2b, Ttc39c, Ikzf4, Frmd4a, Tspan9, ARMCX5-GPRASP2, Dus4l, Grip2, Hbs1l, Neurl1b, Pacs2, Opalin, C1qa, Tbc1d1, Amotl1, C1qtnf6, Actl6b, Hs2st1, Pnma2, Trdmt1, Jph3, Uba5, Rbfox2, P2rx7, Rcc1,
C8ORF4, Zscan25, Dhx15, Ash1l, Aoc3, Dot1l, Clybl, Nf2, Zc3h12a, Hnf4a, Mrpl22, Smarca2, Cdc42bpa, C16ORF52, Tubb1, Kcne1, Nat8l, Ago1, Tbx1, Git2, Spry3, Mvb12b, Bicd2, Ngfr, CYP4F22,
Cog5, Srcin1, St3gal3, Synpo2, Celf2, Wnt4, Rubcn, Cxcl10, Nav2, CCL21, Cit, Aqp7, Ubp1, Syngr1, Efna2, Bri3bp, Clmn, Hand1, Xylt1, Fam234b, S100pbp, Flvcr2, Snx27, Nup50, Sp6,
Hic2, Celsr1, Sema4f, Dlec1, Gatc, Kif14, Gpr65, Vps28, Kars1, Fbxl8, Sfmbt2, Pnma8b, Smap1, Pitpnm2, Zyx, Rufy3, Atp6v1g2, Kctd15, Tsga13, Rtl6, Usb1, Slc1a2, Slc2a4, Tab3, Qtrt2,
Prdm16, Sstr1, Tmem181a, Baiap3, Sv2b, Shank1, Cog2, Rcc2, Pkp1, Sidt2, Slc23a1, Meis2, Sh3tc2, Cort, Rfx5, Rrp1, Nhlrc1, B4galt5, Becn1, Sparc, Elf4, Ldb2, Srrm4, Specc1, Ppp2r3a,
Arhgdib, Fcho1, Wnt16, Vsig1, Eif6, Slc22a15, Stard5, Atrn, Rab1a, Fam219b, Slirp, Bcl11b, Prlr, Mcf2l, Rab1b, Srek1, Fam20c, Eng, Fzd1, Setd1b, Pars2, Eif4ebp2, Tmie, Kirrel3, Ube2ql1,
Prkacb, Plekhg2, Zbtb46, Dicer1, Chst3, Cggbp1, Ppp1r12b, Pias4, Nkd1, Nr3c1, Agpat3, Zic4, Scai, Bsn, Pacc1, L3mbtl3, Ntrk2, Rasl10b, Sv2a, Snai1, Dcp1a, MYEOV, Slc25a35, Camkk2, Dgcr2,
Gpatch3, Grb2, Anapc16, Akap12, Hand2, Ilf3, Tmem240, Kctd21, Slc60a1, Creb3l1, Fyn, Tmem231, Rap2a, Brap, Amigo2, Gnb5, Bahcc1, Zc3h18, Fbxo28, Galnt15, Ptar1, Slc46a1, Mrtfa, Ankrd23, Zmynd15,
Tmppe, Phf21b, Jdp2, Gprasp2, Lrrfip1, Lrrc8a, Rnasek, Mef2d, Acaca, Cenpn, Otud3, Crtap, Stk40, SCD5, Supt16, Lmod3, Pomt2, Uso1, Grsf1, Gsk3b, Ube2h, ISY1-RAB43, Mbd1, Inppl1, Hexim1,
Rttn, Bcan, Kcng3, Epb41l4b, Usp31, Nus1, Ube2d1, Epop, Klrg1, Lbp, Zfp445, Slc25a22, Rab3il1, Vti1a, Gabbr2, Cops7b, Zdhhc3, Nhlrc3, Celf5, Dcp2, Tspan18, Tmem184a, Nlgn2, Pttg1ip, Tars2,
Abca2, CENPS-CORT, Nr2e1, Glul, Phactr2, Ptpn1, Pde7a, Vsir, Rspo4, Zc3h4, Gspt1, Ccdc47, Ctbp1, Asap1, Reck, Jph2, Nedd4, Celsr2, Epb41l3, Ppp1r9b, Foxn3, Ppp2r5c, Agmo, Rfx1, Nucks1,
Vps18, Osbpl2, Ap2m1, Chst11, Ccser2, Ier5l, Clvs1, Rprml, Ehd4, Tjap1, Snca, Wdr82, Helz, Slc25a26, Snd1, Lsm10, Tmem50b, Cyp26b1, Phf13, Fstl5, Rufy2, Emp1, Zswim5, Slc12a8, Ttbk1,
Hadh, Cbln3, Raver1, Clip1, Rimkla, Epha4, Padi2, Comt, Tsen54, Vps39, Acap3, Atxn1, Creb5, Lasp1, Pym1, Asb15, Sox9, Fgd6, Sh3rf3, Pdk2, Mlf2, Abat, Iqce, Krt25, Spry4,
Atf6, Cldn11, Klhl4, Ankrd13a, Timp3, Bcl2l1, Pdap1, Rab22a, Tet3, Rab8a, Camk2a, Slc44a5, Dclk2, Nptx2, Wdr48, Htt, Vcf1, Trpv4, Angel1, Klf13, Klhdc10, Eif4h, Nemp2, Selenoi, Mxd1,
Ubn1, Matn4, Cdc42bpb, Ghrh, Zmiz1, Akap11, Asb4, Dsc2, BTN3A2, Tor4a, Ppargc1b, Ntan1, Nxph2, Gnas, Qrsl1, Slamf7, Kdm4a, Kcmf1, Shc3, Trip6, Cluh, Akap13, Klhdc1, Axin2, Septin9,
Plekhb2, Rnf40, Clcn7, Phyhip, Sap30l, LINC01465, Srarp, Slc7a1, Atxn7l3b, Cyyr1, Zdhhc7, Sorl1, Mgmt, Epb41l5, Fam3c, Hoxd3, Huwe1, Rbbp5, Lcn15, Mettl8, C7ORF73, Bbs1, Ppp1cc, Tbc1d14, Atp6v0a2,
Rgs6, Slc25a13, Dctn2, Lpar2, Arhgef15, Lpp, Zfp750, Smad2, Bcat1, Foxo1, Pola2, Slc6a2, Meaf6, Cux2, Atp8b3, Tcf7l2, Vstm4, Ago2, Eif1b, Slco2b1, Cpne7, Gast, Hk1, Krt71, Phf20l1,
Csf1, Amotl2, Kazn, Ndfip2, Runx1, Adipor1, Cbx6, Gabrb2, Fchsd1, Cldn3, Rybp, Zfp740, Tbc1d5, Gemin4, Wars1, Tbck, C22ORF46, Trpc3, Flt1, Borcs6, Plagl2, Sema7a, Zfx, Hap1, Kcnn3,
Wasl, Zbtb7c, Morn4, Enah, Siah2, Prkcb, Krtap17-1, Rin1, D5Ertd579e, Vangl2, Cab39, Mapk9, Klhl18, Taok3, Mmp8, Prr14, Ninj1, Mon1b, Ssr4, Gnpda1, Gosr2, Plpp3, Mboat1, Hpcal4, Adam19,
Tnrc6b, Impact, Jpt1, Pdpr, Gfap, Lgr6, Cnep1r1, Lrp5, Tango2, Xrn1, Ucp3, Crispld2, Hpcal1, Zfp217, Terf2ip, Zfp3, Numbl, Adgra1, BOD1L1, Slc6a9, Homer1, Gstcd, Nipsnap1, Steap3, Pde7b,
Ncor2, Rnf122, Tbc1d12, Camta1, Nudcd3, TTC30A, Tmem132e, Trim46, Dcaf10, Cacng3, Naa60, CTAGE1, Rab43, Stxbp5, Cyb5d1, Bin3, Eln, Zcchc14, Sf1, Plbd2, Gatad2b, Nckipsd, Runx2, Iffo2, Ihh,
Tlk2, Gper1, Rnf144b, Zfp704, Mbd3, Adrm1, Egr3, Mlx, Tgm2, N4bp3, Neurod2, Lifr, Tmem145, Tmem198

Set: mmu-miR-184
